copd ; chronic obstructive pulmonary disease
Homo sapiens, Harmonizome dataset GAD Gene-Disease Associations

disease cluster belonging to disease group cardiovascular (Genetic Association Database)

Set type: disease
Association: gene-disease associations curated from genetic association studies
Measurement: genetic association by data aggregation from genome-wide association and other genetic association studies

Genes (29):
- ACE (angiotensin I converting enzyme)
- ADAM33 (ADAM metallopeptidase domain 33)
- ADRB2 (adrenoceptor beta 2)
- EPHX1 (epoxide hydrolase 1)
- GSTM1 (glutathione S-transferase mu 1)
- GSTP1 (glutathione S-transferase pi 1)
- HHIP (hedgehog interacting protein)
- HMOX1 (heme oxygenase 1)
- IL13 (interleukin 13)
- IL1B (interleukin 1 beta)
- IL4 (interleukin 4)
- IL6 (interleukin 6)
- LTA (lymphotoxin alpha)
- MMP1 (matrix metallopeptidase 1)
- MMP12 (matrix metallopeptidase 12)
- MMP2 (matrix metallopeptidase 2)
- MMP9 (matrix metallopeptidase 9)
- SERPINA3 (serpin family A member 3)
- SERPINE2 (serpin family E member 2)
- SFTPA1 (surfactant protein A1)
- SFTPA2 (surfactant protein A2)
- SFTPB (surfactant protein B)
- SFTPD (surfactant protein D)
- SOD3 (superoxide dismutase 3)
- TGFB1 (transforming growth factor beta 1)
- TIMP1 (TIMP metallopeptidase inhibitor 1)
- TIMP2 (TIMP metallopeptidase inhibitor 2)
- TNF (tumor necrosis factor)
- VDR (vitamin D receptor)
